Organism: Homo sapiens
Source: ChEA3 tissue library, upper GI
Content: genes co-expressed with the factor in samples of this tissue

Co-expressed genes (300):
RP1-13D10.3, UBE2NL, RP11-561N12.6, SLC6A5, RAB28P3, RAB28P2, CCDC188, IPO8P1, ALDOAP1, RPL23AP73, RP11-745A24.1, HNRNPA1P5, RP13-650G11.1, MFSD1P1, RPL37P3, ATE1OSP, RP4-657E11.10, DUSP8, ETV7, NRBF2, TAS2R12P, FTH1P23, AC241377.1, RNF112, TSBP1,
CCL25, RPL17P49, C6orf52, DCDC2C, AC005300.5, HNRNPA1P23, SETP21, JAKMIP1, REEP1, CNBD1, MT3, FBLL1, NCKIPSD, KCNIP1, KLRG1, RP11-307E17.11, CR848007.5, CR769776.3, TOX2, FMC1-LUC7L2, MTND1P9, CTSF, ZKSCAN8P1, KCNRG, TMEM151B,
ZFHX2, SLC5A7, STK32C, VWC2L, PHOX2A, HNRNPA1P6, RP11-173M1.5, GUCY1A1, PLPP7, ASTN1, FSTL5, COQ4, SLC2A12, PNOC, IQUB, MTND1P8, PRORSD1P, LARP4P, RPE65, TMC3, BSPRY, CA10, ENPP4, RWDD4P2, NACA3P,
C1orf226, DRC7, MYRFL, RFX3, MAP1S, CACNA1I, SLC24A5, PIGV, LPCAT4, CGRRF1, RP11-1134I14.2, ZNF331, AC008065.1, DISP3, DNAJC5G, KCNMB2, DLGAP2, RPL23AP66, EGLN2, TSPAN7, TTC32, ZCCHC12, TPD52L1, IDI2, MINAR1,
OLFM1, ZNF204P, CDH13, HMGB1P41, MAP6, CYFIP2, DBIL5P2, BEX5, GLT1D1, TAGLN3, TSGA10, KIF5A, RP11-841C19.1, CPNE8, SPTB, PCSK1N, BNC2, CAMK2N1, KIF3C, DSCAM, EPHA5, SEZ6L, CCDC66, PLA2G4F, KCTD16,
TCF7L2, FAM86JP, WSCD2, HSBP1, SNX10, CAPN10, HMX2, ENOPH1, EDC3, MTMR6, CTD-2311M21.2, SYCP1, ZDHHC16, SLC45A1, AC018463.5, AC004967.7, LONP1, DYNC2H1, LRFN2, ABAT, GTF2H2C, SLC49A4, MEN1, AKAP9, LONRF2,
OR6R2P, PCDHA13, CALM2, MAP1A, TMEM190, RHOQ, PLXNA2, RTP1, KTI12, RP11-175P19.2, AC013470.8, GET1, FAM90A1, CDK5, TMEM174, SLC9A6, RP11-481N16.1, DBNDD1, RPSAP9, HSPE1P25, DRC12, SLC9A8, MAPT, NPM1P52, RSPH10B,
TMOD3, FGF10, CIB4, ARG2, PCDHB4, LRRIQ1, BEST4, KATNBL1P6, ZNF859P, DYNLT1, ZBBX, RFX2, TUBA1A, PPP6C, RPUSD3, RMND5A, ARMC3, AC026348.1, CCDC17, PTRH1, CYP3A51P, RP11-21M7.2, PDCL3P4, ZFR2, DNAAF1,
ADGB, DNAH7, LRRC71, BNIP3P37, MTHFD2, CD164L2, CLDN14, TUBA4B, WDSUB1, CAP2, DNAI1, CIMAP1B, MAP2, RP11-159D12.5, CFAP47, CFAP100, GRIA2, FLJ42102, RITA1, CFAP91, RUNDC1, PIH1D1, DNAH10, TMEM232, RP11-175B9.2,
G3BP2, TMEM231, RPL19P18, TTC23L, SYT5, MS4A8, CFAP210, EFHC1, TMEM59, SIGLEC8, HYDIN, SLC16A6P1, PFN1P4, PSENEN, RP11-466F5.6, NOL4, FKBP1C, ZNF74, GAS2L2, LDLRAD1, NFASC, ATP6V0A1, RP11-340E6.1, CFAP70, RIIAD1,
STXBP1, EEF1AKMT3, SLC26A11, SRGAP3, AADAC, AP3B2, ZNF517, RP5-1028K7.3, CNTNAP4, DYDC1, FGF13, ZNF836, ECT2L, NEK5, DNAH9, RP1, GNB1, SLC22A17, ELAPOR2, EPB41L4B, PRSS30P, FAM187A, NME5, OSBPL7, RGS22,
ATCAY, CCDC102A, ANKRD66, OTUD6B, MBD3, LRRC10B, ZNF287, DPYSL5, KIFAP3, STYXL2, GNG3, NCAM2, DNAJC27, SMN2, NCOA7, APBB3, DIABLO, STT3A, SYT17, CES4A, DIO1, BBOF1, USP50, PPP2R5B, CES1

Transcription factor: TIGD4 (tigger transposable element derived 4)
